Organism: Homo sapiens
Source: Harmonizome dataset GAD Gene-Disease Associations
Set type: disease
Association: gene-disease associations curated from genetic association studies
Measurement: genetic association by data aggregation from genome-wide association and other genetic association studies

Genes (37):
LPA, ESR1, PCSK9, SRD5A1, SELE, ACE, VPS13D, CSMD1, ITGB3, OSBPL10, ADD1, CHRNA3, TMPRSS6, IL6, F5, SLC17A1, ARMS2, SRD5A2, MMP3, MYB, AGT, NOS3, MTTP, HFE, SCARB1,
MTHFR, PPARG, MMP9, PLA2G7, CYP19A1, MMP1, LIPC, ESR2, CCL2, ICAM1, F2, P2RY12

Set: peripheral vascular diseases
